Transcription factor: KAT7 (lysine acetyltransferase 7) (part 2 of 3)
Species: Homo sapiens
Database: TFLink, small- and large-scale evidence

Targets, continued:
GSN, GSPT1, GSR, GSTA4, GSTCD, GSTK1, GSTM2, GSTM4, GSTO1, GSTZ1, GTF2A1, GTF2A2, GTF2B, GTF2E1, GTF2E2, GTF2H1, GTF2H2C, GTF2H3, GTF2H4, GTF2H5, GTF2I, GTF2IRD1, GTF3A, GTF3C1, GTF3C2,
GTF3C3, GTF3C4, GTF3C5, GTF3C6, GTPBP1, GTPBP10, GTPBP3, GTPBP6, GTPBP8, GUCD1, GUK1, GUSB, GVQW3, GXYLT1, GYG1, GYS1, GZF1, H1-10, H2AC11, H2AC12, H2AC14, H2AC18, H2AC20, H2AC7, H2AZ1,
H2AZ2, H2BC12, H2BC14, H2BC17, H2BC21, H2BC4, H2BC5, H3-3A, H3C1, H4C1, HAAO, HABP4, HACD1, HACD2, HACD3, HACE1, HADH, HADHA, HADHB, HAGH, HAGHL, HAL, HAPLN1, HAPSTR1, HARBI1,
HARS1, HARS2, HASPIN, HAUS2, HAUS8, HAX1, HBEGF, HBP1, HCCS, HCN3, HDAC1, HDAC10, HDAC11, HDAC2, HDAC3, HDAC4, HDAC5, HDAC7, HDDC3, HDGF, HDGFL2, HDHD3, HDIP1, HDLBP, HEATR5A,
HEATR5B, HEATR6, HEBP1, HEBP2, HECTD1, HECTD3, HEG1, HELLS, HELQ, HELZ, HEMK1, HERC3, HERC4, HERC6, HERPUD1, HES4, HES6, HEXA, HEXB, HEXD, HEXIM2, HEY1, HGD, HGF, HGS,
HGSNAT, HHATL, HHEX, HIBADH, HIBCH, HIC1, HIC2, HIF1A, HIF1AN, HIGD1A, HIGD2A, HIGD2B, HIKESHI, HILPDA, HINT1, HINT2, HINT3, HIP1, HIPK1, HIPK2, HIPK3, HIRA, HIRIP3, HIVEP1, HIVEP2,
HJURP, HK2, HLA-A, HLCS, HM13, HMBOX1, HMCES, HMG20A, HMG20B, HMGA1, HMGA2, HMGB1, HMGB2, HMGCL, HMGCR, HMGCS1, HMGN1, HMGN2, HMGN3, HMMR, HMOX1, HMOX2, HMSD, HNF4G, HNRNPA1,
HNRNPA2B1, HNRNPA3, HNRNPAB, HNRNPC, HNRNPD, HNRNPDL, HNRNPF, HNRNPH1, HNRNPH2, HNRNPH3, HNRNPK, HNRNPL, HNRNPLL, HNRNPM, HNRNPU, HOMER1, HOMER2, HOOK1, HOOK2, HOOK3, HOXA1, HOXA4, HOXA5, HOXA7, HOXB2,
HOXB3, HOXB8, HOXB9, HP1BP3, HPCAL1, HPD, HPF1, HPS3, HPS4, HPS5, HPX, HRAS, HRCT1, HRH3, HROB, HS1BP3, HS3ST5, HS6ST1, HSBP1L1, HSCB, HSD11B1L, HSD11B2, HSD17B11, HSD17B12, HSD17B14,
HSD17B4, HSD17B6, HSD17B7, HSDL1, HSF1, HSF2BP, HSF4, HSP90AA1, HSP90B1, HSPA14, HSPA1A, HSPA1B, HSPA1L, HSPA2, HSPA4, HSPA4L, HSPA5, HSPA6, HSPA8, HSPA9, HSPB1, HSPBAP1, HSPBP1, HSPD1, HSPE1,
HSPE1-MOB4, HTD2, HTR5A, HTRA2, HTT, HUNK, HUS1, HYAL2, HYAL3, HYCC1, HYKK, HYLS1, HYOU1, HYPK, IAH1, IARS1, IBA57, ICAM3, ICE1, ICMT, ID1, ID2, ID3, IDH1, IDH3A,
IDH3B, IDH3G, IDI1, IER2, IER3IP1, IER5, IER5L, IFFO2, IFI27L1, IFI30, IFITM2, IFITM3, IFNAR1, IFNAR2, IFNGR1, IFNLR1, IFRD1, IFRD2, IFT122, IFT140, IFT38, IFT46, IFT56, IFT57, IFT74,
IFT80, IFT88, IFTAP, IGDCC3, IGF1R, IGF2, IGF2BP1, IGF2BP2, IGF2BP3, IGF2R, IGFBP1, IGFBP6, IGFL4, IGFLR1, IGHMBP2, IK, IKBIP, IKBKB, IKZF2, IKZF3, IKZF5, IL10RB, IL11, IL12A, IL15RA,
IL17D, IL17RA, IL17RB, IL17RC, IL17RD, IL18R1, IL1R1, IL4I1, IL5, IL5RA, IL6R, IL7, ILF3, ILK, ILKAP, IMMP1L, IMMP2L, IMMT, IMP3, IMP4, IMPA1, IMPA2, IMPDH1, INAFM1, INAFM2,
INF2, ING1, ING4, ING5, INIP, INKA2, INO80B, INO80B-WBP1, INO80C, INPP1, INPP4A, INPP5A, INPP5F, INPP5K, INPPL1, INSIG1, INTS1, INTS10, INTS11, INTS12, INTS14, INTS15, INTS2, INTS4, INTS5,
INTS6, INTS9, INVS, IP6K1, IPMK, IPO11, IPO13, IPO4, IPO5, IPO8, IPPK, IQANK1, IQCB1, IQCE, IQCK, IQGAP1, IQGAP2, IQSEC1, IRAK1, IRAK2, IRF1, IRF2, IRF2BP1, IRF2BP2, IRF2BPL,
IRF3, IRGQ, IRS1, IRX2, IRX3, ISCA1, ISCA2, ISCU, ISG15, ISG20L2, ISLR2, ISM1, IST1, ISY1, ITGA2B, ITGA5, ITGA6, ITGA7, ITGAE, ITGAL, ITGAV, ITGB1, ITGB1BP1, ITGB2, ITGB3BP,
ITGB4, ITGB5, ITM2C, ITPA, ITPK1, ITPKA, ITPR2, ITPR3, ITPRID2, ITPRIP, ITSN1, ITSN2, IVNS1ABP, IWS1, IZUMO4, JADE1, JADE2, JAG1, JAGN1, JAK1, JAK2, JAML, JARID2, JDP2, JKAMP,
JMJD1C, JMJD6, JMY, JOSD1, JPT1, JRK, JRKL, JSRP1, JTB, JUNB, JUND, KANK2, KANSL1, KANSL2, KANSL3, KARS1, KAT14, KAT2B, KAT6A, KAT6B, KAT7, KATNA1, KATNAL1, KATNB1, KATNIP,
KAZALD1, KBTBD11, KBTBD3, KBTBD4, KBTBD6, KBTBD7, KCMF1, KCNAB2, KCNB1, KCNG3, KCNH1, KCNH6, KCNIP2, KCNIP3, KCNK12, KCNK6, KCNQ4, KCNS2, KCTD1, KCTD11, KCTD13, KCTD15, KCTD16, KCTD18, KCTD2,
KCTD20, KCTD3, KCTD5, KCTD7, KCTD9, KDELR1, KDM1A, KDM2A, KDM2B, KDM3A, KDM3B, KDM4A, KDM4D, KDM5A, KDM5B, KDM5C, KDM5D, KDM6A, KDM6B, KDM7A, KDM8, KDSR, KEAP1, KGD4, KHDC4,
KHDRBS3, KHK, KHNYN, KHSRP, KIAA0232, KIAA0319, KIAA0586, KIAA0753, KIAA0825, KIAA0930, KIAA1143, KIAA1191, KIAA1217, KIAA1328, KIAA1586, KIAA1671, KIAA1958, KIDINS220, KIF11, KIF14, KIF15, KIF18A, KIF18B, KIF1B, KIF20B,
KIF22, KIF23, KIF2A, KIF2C, KIF5B, KIF9, KIFAP3, KIFC1, KIFC2, KIFC3, KIN, KITLG, KLC1, KLC2, KLC4, KLF10, KLF11, KLF13, KLF16, KLF3, KLF6, KLF7, KLHDC1, KLHDC10, KLHDC2,
KLHDC3, KLHDC4, KLHDC8B, KLHL11, KLHL12, KLHL17, KLHL18, KLHL2, KLHL20, KLHL21, KLHL22, KLHL23, KLHL26, KLHL27, KLHL28, KLHL36, KLHL42, KLHL7, KLHL8, KLLN, KLRG1, KMT2A, KMT2C, KMT2E, KMT5A,
KMT5B, KNL1, KNOP1, KNSTRN, KPNA2, KPNA3, KPNA5, KPNA7, KPNB1, KPTN, KRABD2, KRABD3, KRABD4, KRAS, KRI1, KRIT1, KRR1, KRT10, KRT10-AS1, KRT18, KRT8, KRTCAP2, KSR1, KTN1, KYAT1,
L2HGDH, L3HYPDH, L3MBTL1, L3MBTL3, L3MBTL4, LACC1, LAD1, LAMA5, LAMB1, LAMB2, LAMC1, LAMP1, LAMP2, LAMTOR2, LAMTOR4, LAMTOR5, LANCL1, LANCL2, LAPTM4B, LARGE1, LARP1, LARP1B, LARP4, LARP4B, LARP7,
LARS2, LASP1, LATS1, LBHD1, LBR, LBX2, LCLAT1, LCMT1, LCN8, LCOR, LCORL, LDAF1, LDAH, LDB1, LDHA, LDHB, LDHD, LDLR, LDLRAD4, LEMD2, LEMD3, LENG1, LENG8, LEPROTL1, LETM1,
LETM2, LETMD1, LFNG, LGALS12, LGALS8, LGI4, LGMN, LGR4, LGR5, LHFPL2, LHFPL5, LIAT1, LIFR, LIG3, LIG4, LIMA1, LIMD1, LIMD2, LIMK2, LIMS1, LIN28B, LIN52, LIN54, LIN7A, LIN7B,
LIN7C, LIN9, LINS1, LIPA, LIPT1, LLGL2, LMAN1, LMBR1, LMBR1L, LMBRD1, LMF1, LMF2, LMLN, LMNA, LMNB1, LMNB2, LMNTD2, LMO4, LMTK2, LNPEP, LNX2, LOC100505841, LOC102724560, LOC102724594, LOC645967,
LONP1, LONP2, LONRF1, LOXL3, LPCAT1, LPCAT3, LPGAT1, LPIN1, LPIN2, LRATD2, LRCH3, LRIG1, LRIG2, LRP10, LRP11, LRP12, LRP2, LRP2BP, LRP3, LRP5, LRP6, LRP8, LRPAP1, LRPPRC, LRR1,
LRRC14, LRRC20, LRRC23, LRRC24, LRRC27, LRRC28, LRRC37A3, LRRC37B, LRRC40, LRRC41, LRRC43, LRRC45, LRRC46, LRRC47, LRRC49, LRRC57, LRRC58, LRRC59, LRRC61, LRRC71, LRRC75A, LRRC75B, LRRC8A, LRRC8C, LRRC8D,
LRRC8E, LRRD1, LRRFIP1, LRRIQ3, LRSAM1, LRTOMT, LRWD1, LSAMP, LSG1, LSM1, LSM11, LSM14B, LSM2, LSM3, LSM4, LSM5, LSM6, LSM7, LSM8, LSR, LSS, LTA4H, LTAP1, LTBP3, LTBP4,
LTN1, LTO1, LTV1, LUC7L, LUC7L2, LUC7L3, LURAP1L, LUZP1, LY6G5C, LYAR, LYN, LYNX1, LYPD5, LYPLA1, LYPLA2, LYPLAL1, LYRM1, LYRM2, LYRM7, LYSET, LYSMD4, LYZ, LZIC, LZTR1, LZTS2,
LZTS3, M6PR, MACF1, MACO1, MACROD1, MACROH2A1, MACROH2A2, MAD2L1, MAD2L1BP, MAD2L2, MADCAM1, MADD, MAEA, MAF1, MAFB, MAFF, MAFG, MAG, MAGEF1, MAGI1, MAGI3, MAGOHB, MAIP1, MAK16, MALSU1,
MAML1, MAML2, MAML3, MAN1A1, MAN1A2, MAN1B1, MAN2A2, MAN2B1, MAN2B2, MANBA, MANBAL, MANEAL, MANF, MANSC1, MAOB, MAP1LC3B, MAP2, MAP2K1, MAP2K2, MAP2K3, MAP2K4, MAP2K5, MAP3K11, MAP3K13, MAP3K2,
MAP3K20, MAP3K3, MAP3K4, MAP3K5, MAP3K8, MAP3K9, MAP4, MAP4K1, MAP4K4, MAP4K5, MAP6D1, MAPK1, MAPK11, MAPK13, MAPK14, MAPK6, MAPK8, MAPK8IP2, MAPK8IP3, MAPK9, MAPKAP1, MAPKAPK3, MAPKAPK5, MAPKBP1, MAPRE2,
MARCHF10, MARCHF3, MARCHF4, MARCHF5, MARCHF7, MARCHF8, MARCHF9, MARK3, MARK4, MARS1, MARVELD1, MARVELD2, MASP1, MASP2, MAST1, MAST2, MAST3, MAST4, MASTL, MAT2A, MAT2B, MATCAP2, MATN1, MATR3, MAU2,
MAVS, MAX, MAZ, MBD1, MBD2, MBD3L1, MBD4, MBD5, MBD6, MBIP, MBLAC1, MBLAC2, MBNL1, MBNL2, MBNL3, MBOAT2, MBOAT7, MBTD1, MBTPS1, MC5R, MCCC1, MCEE, MCF2L, MCFD2, MCL1,
MCM10, MCM2, MCM3AP, MCM4, MCM5, MCM7, MCM8, MCM9, MCMBP, MCOLN1, MCOLN2, MCOLN3, MCPH1, MCRIP1, MCRIP2, MCTP1, MCU, MCUB, MDC1, MDH1, MDH1B, MDH2, MDM2, MDM4, MDN1,
ME2, MEA1, MEAF6, MECP2, MECR, MED1, MED13, MED13L, MED14, MED15, MED16, MED17, MED18, MED19, MED20, MED21, MED22, MED23, MED25, MED26, MED28, MED29, MED30, MED4, MED8,
MED9, MEF2A, MEF2B, MEF2D, MEGF8, MEGF9, MEIS1, MEIS2, MEIS3, MELK, MEMO1, MEPCE, MERTK, MESD, MEST, MET, METAP1, METAP1D, METAP2, METTL1, METTL13, METTL14, METTL15, METTL18, METTL22,
METTL23, METTL25, METTL25B, METTL26, METTL2A, METTL2B, METTL4, METTL5, METTL6, METTL8, METTL9, MEX3A, MEX3C, MEX3D, MFAP3, MFAP3L, MFF, MFN1, MFSD1, MFSD11, MFSD12, MFSD6, MFSD8, MGAT1, MGAT2,
MGAT4A, MGAT4B, MGAT5, MGME1, MGRN1, MGST1, MIA2, MIA3, MIB1, MIB2, MICAL3, MICB, MICOS10, MICOS10-NBL1, MICU3, MID1IP1, MID2, MIDEAS, MIDN, MIEF1, MIEF2, MIEN1, MIER2, MIER3, MIF,
MIF4GD, MIGA1, MIGA2, MINDY1, MINK1, MINPP1, MIOS, MIPOL1, MIR9-1HG, MIS18A, MIS18BP1, MISFA, MISO1, MISP3, MITD1, MIX23, MKI67, MKLN1, MKNK1, MKRN2, MKS1, MLEC, MLF2, MLH3, MLLT1,
MLLT10, MLLT3, MLLT6, MLNR, MLST8, MLX, MLXIP, MLXIPL, MMAB, MMP14, MMS22L, MNAT1, MND1, MNMIP1, MNS1, MNT, MNX1, MOAP1, MOB1B, MOB4, MOCOS, MOCS1, MOCS3, MOGAT1, MOGS,
MON1A, MON1B, MON2, MORC2, MORF4L1, MORF4L2, MORN1, MORN2, MORN5, MOSMO, MOSPD2, MOV10L1, MPC1, MPC2, MPG, MPHOSPH10, MPHOSPH6, MPHOSPH9, MPI, MPND, MPPE1, MPRIP, MPST, MPV17, MPV17L,
MPV17L2, MPZL1, MRAS, MRGBP, MRM1, MRM2, MRM3, MRNIP, MRO, MROH1, MRPL1, MRPL10, MRPL12, MRPL13, MRPL14, MRPL15, MRPL16, MRPL17, MRPL18, MRPL19, MRPL2, MRPL20, MRPL21, MRPL22, MRPL24,
MRPL27, MRPL28, MRPL3, MRPL30, MRPL32, MRPL33, MRPL34, MRPL35, MRPL36, MRPL37, MRPL38, MRPL39, MRPL4, MRPL40, MRPL42, MRPL43, MRPL44, MRPL45, MRPL47, MRPL48, MRPL49, MRPL50, MRPL53, MRPL54, MRPL55,
MRPL57, MRPL58, MRPL9, MRPS10, MRPS14, MRPS15, MRPS16, MRPS17, MRPS18A, MRPS18B, MRPS18C, MRPS2, MRPS23, MRPS24, MRPS25, MRPS27, MRPS28, MRPS30, MRPS31, MRPS34, MRPS35, MRPS5, MRPS6, MRRF, MRS2,
MRTFA, MRTFB, MSANTD2, MSH3, MSH5, MSH6, MSI2, MSL1, MSL2, MSL3, MSMO1, MST1, MSTO1, MSX1, MT2A, MTA3, MTARC1, MTARC2, MTBP, MTCH1, MTCH2, MTCL1, MTCL2, MTCP1, MTDH,
MTERF1, MTERF2, MTERF3, MTERF4, MTF1, MTF2, MTFMT, MTFP1, MTFR1, MTFR1L, MTG1, MTG2, MTHFD1, MTHFD1L, MTHFD2, MTHFD2L, MTHFS, MTHFSD, MTIF2, MTIF3, MTLN, MTM1, MTMR10, MTMR12, MTMR2,
MTMR3, MTNAP1, MTO1, MTOR, MTPAP, MTRES1, MTRF1L, MTRFR, MTRR, MTSS1, MTTP, MTURN, MTX3, MUC1, MUL1, MUS81, MUTYH, MVB12A, MVB12B, MVK, MX1, MXD1, MXD4, MXI1, MYADM,
MYBBP1A, MYBL1, MYCL, MYD88, MYDGF, MYH9, MYL12A, MYL12B, MYL5, MYL6B, MYLIP, MYNN, MYO15B, MYO18A, MYO19, MYO1B, MYO1C, MYO1E, MYO5B, MYO5C, MYO6, MYO9A, MYO9B, MYOM1, MYORG,
MYPOP, MZT1, MZT2A, MZT2B, N4BP1, N4BP2, N4BP2L1, N4BP2L2, NAA15, NAA20, NAA30, NAA38, NAA50, NAA60, NAA80, NAAA, NAALAD2, NAB1, NAB2, NABP1, NACA, NACC1, NACC2, NADK, NADK2,
NAE1, NAGA, NAGK, NAGLU, NAMPT, NANP, NANS, NAP1L1, NAP1L4, NAPA, NAPB, NAPG, NARF, NARS1, NARS2, NASP, NAT10, NAT14, NAT9, NAV2, NAXE, NBAS, NBEAL1, NBEAL2, NBL1,
NBN, NBPF1, NBPF11, NBPF12, NBPF14, NBPF15, NBPF19, NBPF26, NBPF3, NBPF9, NBR1, NCAPD3, NCAPG, NCAPG2, NCAPH, NCAPH2, NCBP1, NCBP2, NCBP2AS2, NCBP3, NCEH1, NCK1, NCK2, NCKIPSD, NCMAP,
NCOA1, NCOA2, NCOA4, NCOA7, NCOR1, NCR3LG1, NDEL1, NDFIP2, NDOR1, NDRG1, NDRG2, NDRG3, NDST1, NDST2, NDUFA10, NDUFA11, NDUFA12, NDUFA2, NDUFA3, NDUFA7, NDUFA8, NDUFA9, NDUFAB1, NDUFAF1, NDUFAF3,
NDUFAF4, NDUFAF5, NDUFAF6, NDUFAF7, NDUFAF8, NDUFB1, NDUFB10, NDUFB11, NDUFB2, NDUFB3, NDUFB4, NDUFB5, NDUFB8, NDUFB9, NDUFC1, NDUFC2, NDUFC2-KCTD14, NDUFS2, NDUFS3, NDUFS4, NDUFS6, NDUFS7, NDUFS8, NDUFV1, NDUFV2,
NECAB3, NECAP1, NECAP2, NECTIN1, NECTIN2, NECTIN3, NEDD1, NEDD4, NEDD4L, NEIL1, NEIL2, NEIL3, NEK1, NEK11, NEK3, NEK4, NEK5, NEK6, NEK7, NEK9, NELFA, NELFB, NELFCD, NELFE, NEMF,
NEMP2, NEO1, NET1, NEU4, NEURL3, NEXN, NF1, NF2, NFAT5, NFATC1, NFATC2, NFATC3, NFATC4, NFE2L2, NFIB, NFIC, NFIL3, NFKB1, NFKB2, NFKBIA, NFKBIL1, NFKBIZ, NFS1, NFU1, NFX1,
NFYB, NFYC, NGDN, NGEF, NGFR, NGLY1, NGRN, NHEJ1, NHERF1, NHLRC1, NHLRC3, NHP2, NHSL1, NHSL3, NIBAN2, NICN1, NICOL1, NIF3L1, NIFK, NIN, NINJ1, NIP7, NIPA1, NIPA2, NIPAL1,
NIPAL2, NIPAL3, NIPSNAP2, NIPSNAP3B, NISCH, NIT1, NIT2, NKAIN1, NKAIN4, NKAPD1, NKD1, NKIRAS1, NKIRAS2, NKRF, NKTR, NLE1, NLGN2, NLGN4Y, NLK, NLN, NLRC4, NLRC5, NLRP1, NLRX1, NMB,
NMD3, NME1, NME2, NME3, NME6, NME7, NME9, NMNAT1, NMRAL1, NMRK1, NMT1, NMT2, NOA1, NOB1, NOC2L, NOC3L, NOC4L, NOCT, NOL10, NOL11, NOL3, NOL4L, NOL7, NOL8, NOL9,
NOM1, NOMO1, NOMO2, NOMO3, NONO, NOP14, NOP16, NOP2, NOP53, NOP56, NOP58, NOP9, NOPCHAP1, NOS1AP, NOTCH1, NOTCH2, NOTCH2NLA, NOTUM, NOX5, NOXA1, NOXO1, NPAS2, NPAT, NPC1, NPC2,
NPDC1, NPEPPS, NPHP1, NPHP3, NPHP4, NPIPB2, NPL, NPLOC4, NPM1, NPM3, NPPB, NPPC, NPRL3, NPTN, NPTX1, NPTXR, NPW, NQO2, NR1H3, NR1H4, NR2C1, NR2C2, NR2C2AP, NR2F1, NR2F2,
NR2F6, NR4A1, NR5A1, NRAS, NRBP1, NREP, NRF1, NRIP1, NRM, NRN1L, NRP1, NRSN2, NRTN, NRXN2, NSA2, NSD2, NSD3, NSFL1C, NSG2, NSL1, NSMAF, NSMCE2, NSMCE4A, NSMF, NSRP1,
NSUN2, NSUN3, NSUN4, NSUN6, NT5C, NT5C3A, NT5C3B, NT5DC2, NTAQ1, NTN4, NUAK1, NUB1, NUBPL, NUCB2, NUCKS1, NUCLEOLIN, NUDC, NUDCD1, NUDCD2, NUDCD3, NUDT1, NUDT13, NUDT16, NUDT16L1, NUDT17,
NUDT18, NUDT3, NUDT4, NUDT4B, NUDT5, NUDT6, NUDT9, NUF2, NUFIP1, NUFIP2, NUMA1, NUP107, NUP153, NUP155, NUP160, NUP188, NUP214, NUP35, NUP37, NUP42, NUP43, NUP50, NUP54, NUP58, NUP62,
NUP88, NUP98, NUS1, NUSAP1, NUTF2, NVL, NXF1, NXN, OAF, OAS3, OAT, OAZ1, OAZ3, OCEL1, OCIAD1, ODC1, OFD1, OGA, OGDHL, OGFOD1, OGFOD2, OGFOD3, OGFR, OGT, OIP5,
OLA1, OMA1, ONECUT1, OPA1, OPLAH, OPTN, ORC1, ORC2, ORC3, ORC5, ORMDL1, ORMDL2, ORMDL3, OSBP2, OSBPL11, OSBPL1A, OSBPL3, OSBPL5, OSBPL7, OSBPL8, OSBPL9, OSCAR, OSER1, OSGEP, OSGEPL1,
OSGIN1, OSGIN2, OSMR, OSR1, OSTC, OSTF1, OSTM1, OTOP2, OTUB1, OTUB2, OTUD1, OTUD4, OTUD6B, OTUD7B, OTULIN, OXA1L, OXLD1, OXNAD1, OXR1, OXSM, OXSR1, OXTR, P2RX4, P2RX6, P3H1,
P3H3, P4HA1, P4HA2, P4HB, P4HTM, PAAF1, PAAT, PABIR1, PABPC1, PABPC1L, PABPC4, PACRG, PACRGL, PACS1, PACS2, PACSIN2, PACSIN3, PAF1, PAFAH1B1, PAFAH1B2, PAFAH1B3, PAFAH2, PAICS, PAIP1, PAIP2,
PAK1IP1, PAK2, PALB2, PALM, PALM2AKAP2, PALS2, PAM, PAM16, PAN3, PANK1, PANK2, PAOX, PAPOLA, PAPOLG, PAPSS1, PAQR4, PAQR8, PAQR9, PARD6A, PARD6B, PARG, PARK7, PARL, PARN, PARP1,
PARP10, PARP12, PARP14, PARP16, PARP2, PARP3, PARP4, PARP6, PARP8, PARPBP, PARVB, PASK, PATJ, PATL1, PATL2, PATZ1, PAWR, PAX8, PAXBP1, PAXIP1, PAXX, PBK, PBLD, PBRM1, PBX2,
PBX3, PCBD1, PCBD2, PCBP1, PCBP2, PCBP4, PCCA, PCCB, PCGF1, PCGF2, PCGF3, PCGF5, PCID2, PCIF1, PCK2, PCLAF, PCMTD1, PCMTD2, PCNP, PCNT, PCNX4, PCSK1, PCSK6, PCSK7, PCSK9,
PCTP, PCYOX1, PCYT2, PDAP1, PDCD10, PDCD11, PDCD2, PDCD2L, PDCD5, PDCD6, PDCD6IP, PDCD7, PDE11A, PDE3B, PDE6D, PDE7A, PDE8A, PDF, PDGFB, PDGFC, PDGFRB, PDHA1, PDHX, PDIA3, PDIA4,
PDIA5, PDIA6, PDIK1L, PDK1, PDK2, PDK3, PDK4, PDLIM1, PDLIM2, PDLIM5, PDLIM7, PDPR, PDS5A, PDS5B, PDSS1, PDXDC1, PDXK, PDZD8, PDZD9, PEAK1, PEAK3, PEBP1, PEBP4, PECR, PEDS1,
PEDS1-UBE2V1, PEF1, PEG10, PELI1, PEMT, PEPD, PEX1, PEX10, PEX11B, PEX14, PEX2, PEX26, PEX3, PEX5, PFAS, PFDN2, PFDN5, PFDN6, PFKFB2, PFKFB3, PFKFB4, PFKL, PFKM, PFN1, PFN2,
PFN4, PGAM1, PGAM5, PGAP1, PGAP2, PGAP4, PGAP6, PGBD1, PGBD2, PGBD4, PGF, PGGT1B, PGLS, PGM1, PGM3, PGP, PGRMC2, PGS1, PHACTR2, PHAX, PHB1, PHC2, PHETA1, PHETA2, PHF1,
PHF10, PHF11, PHF12, PHF19, PHF2, PHF20L1, PHF21A, PHF23, PHF3, PHF5A, PHF7, PHF8, PHGDH, PHIP, PHKB, PHKG2, PHLDB1, PHLDB2, PHLDB3, PHOSPHO2, PHPT1, PHRF1, PHTF1, PHTF2, PI4K2A,
PI4KA, PI4KB, PIAS2, PIAS4, PIBF1, PICALM, PIDD1, PIERCE1, PIERCE2, PIEZO1, PIEZO2, PIGA, PIGB, PIGBOS1, PIGG, PIGH, PIGK, PIGL, PIGP, PIGT, PIGW, PIGX, PIH1D1, PIH1D2, PIK3C2A,
PIK3C3, PIK3CA, PIK3CB, PIK3IP1, PIK3R1, PIK3R2, PIK3R4, PIKFYVE, PIM1, PIM3, PIMREG, PIN1, PINK1, PINX1, PIP4K2A, PIP4K2B, PIP4P1, PIP4P2, PIP5K1B, PIP5K1C, PIPOX, PISD, PITHD1, PITPNB, PITPNC1,
PITPNM1, PITPNM2, PITX1, PITX2, PITX3, PJA1, PJA2, PJVK, PKD1L2, PKD2, PKDCC, PKIB, PKIG, PKLR, PKM, PKN1, PKN2, PKP3, PKP4, PLA2G12A, PLA2G15, PLA2G6, PLAA, PLAC8, PLAG1,
PLAGL1, PLAUR, PLBD2, PLCB1, PLCD1, PLCG1, PLCH1, PLCXD1, PLCXD2, PLD1, PLD2, PLEC, PLEK2, PLEKHA3, PLEKHA5, PLEKHA6, PLEKHA8, PLEKHB1, PLEKHB2, PLEKHF2, PLEKHG2, PLEKHG3, PLEKHG4, PLEKHG5, PLEKHH2,
PLEKHH3, PLEKHJ1, PLEKHM1, PLEKHM2, PLEKHM3, PLEKHO1, PLEKHO2, PLGRKT, PLK3, PLOD2, PLOD3, PLPBP, PLPP2, PLPP5, PLPPR1, PLS1, PLS3, PLSCR1, PLXDC1, PLXNB1, PLXNB2, PLXNB3, PLXNC1, PMAIP1, PMEL,
PMM1, PMM2, PMP22, PMPCA, PMPCB, PMS1, PMS2, PNCK, PNISR, PNKD, PNKP, PNN, PNP, PNPLA3, PNPLA6, PNPLA7, PNPLA8, PNPO, PNPT1, PNRC1, PNRC2, POC1A, POC1B, POC1B-GALNT4, POC5,
PODXL2, POFUT1, POFUT2, POFUT3, POFUT4, POGK, POGLUT1, POGZ, POLD1, POLD2, POLE, POLE2, POLE3, POLE4, POLG, POLH, POLI, POLK, POLL, POLM, POLR1B, POLR1C, POLR1D, POLR1F, POLR1G,
POLR1H, POLR2A, POLR2C, POLR2D, POLR2E, POLR2F, POLR2G, POLR2H, POLR2I, POLR2J, POLR2J3, POLR2K, POLR2L, POLR2M, POLR3A, POLR3B, POLR3D, POLR3G, POLR3K, POM121, POM121C, POM121L2, POMGNT1, POMGNT2, POMT1,
POMT2, POMZP3, PON2, PON3, POP1, POP4, POP5, POR, POTEF, POU2AF3, PPA1, PPA2, PPAN, PPARA, PPARG, PPARGC1B, PPAT, PPCDC, PPCS, PPFIA3, PPFIBP1, PPFIBP2, PPHLN1, PPIA, PPID,
PPIH, PPIL3, PPIL4, PPIP5K2, PPM1A, PPM1B, PPM1H, PPM1K, PPM1L, PPM1M, PPM1N, PPP1CB, PPP1CC, PPP1R10, PPP1R12A, PPP1R13B, PPP1R13L, PPP1R14B, PPP1R15A, PPP1R18, PPP1R2, PPP1R21, PPP1R26, PPP1R35, PPP1R3C,
PPP1R3D, PPP1R3F, PPP1R7, PPP1R8, PPP1R9A, PPP1R9B, PPP2CA, PPP2CB, PPP2R1A, PPP2R1B, PPP2R2A, PPP2R3B, PPP2R3C, PPP2R5A, PPP2R5B, PPP2R5E, PPP3CA, PPP3CB, PPP3CC, PPP3R1, PPP4C, PPP4R1, PPP4R2, PPP4R3A, PPP4R3B,
PPP5C, PPP5D1P, PPP6C, PPP6R1, PPP6R2, PPP6R3, PPT1, PPWD1, PRAG1, PRC1, PRCC, PRDM11, PRDM15, PRDM2, PRDM5, PRDX1, PRDX2, PRDX4, PRDX5, PRELID1, PRELID2, PRELID3A, PREPL, PRH1, PRICKLE3,
PRICKLE4, PRIM1, PRIM2, PRIMA1, PRIMPOL, PRKAA1, PRKAB1, PRKAB2, PRKACA, PRKAR1A, PRKAR1B, PRKCA, PRKCD, PRKCE, PRKCH, PRKCI, PRKCQ, PRKCZ, PRKD1, PRKD2, PRKD3, PRKDC, PRKN, PRKRA, PRKRIP1,
PRLHR, PRLR, PRMT1, PRMT2, PRMT2IP, PRMT5, PRMT7, PRMT9, PRND, PRNP, PROCR, PROKR1, PRORP, PROSER1, PROSER2, PROX1, PRP4K, PRPF18, PRPF3, PRPF31, PRPF4, PRPF40A, PRPF40B, PRPF6, PRPS2,
PRPSAP1, PRPSAP2, PRR13, PRR14L, PRR15, PRR36, PRR4, PRR5, PRR7, PRRC2B, PRRC2C, PRRT1B, PRRT2, PRSS22, PRSS27, PRSS48, PRTG, PRXL2B, PRXL2C, PSAT1, PSCA, PSD, PSEN1, PSEN2, PSIP1,
PSMA1, PSMA2, PSMA4, PSMA5, PSMA6, PSMA7, PSMB1, PSMB4, PSMB5, PSMB7, PSMB9, PSMC1, PSMC2, PSMC3, PSMC3IP, PSMC5, PSMD1, PSMD10, PSMD11, PSMD12, PSMD13, PSMD14, PSMD3, PSMD4, PSMD5,
PSMD6, PSMD7, PSMD8, PSMD9, PSME1, PSME2, PSME3, PSME3IP1, PSME4, PSMF1, PSMG1, PSMG2, PSMG3, PSMG4, PSORS1C1, PSPH, PSRC1, PSTK, PTBP1, PTBP2, PTBP3, PTCD1, PTCD2, PTCH1, PTDSS1,
PTDSS2, PTEN, PTGES2, PTGES3, PTGFRN, PTGR1, PTGR3, PTHLH, PTK2, PTK2B, PTK7, PTMA, PTOV1, PTP4A1, PTP4A2, PTPA, PTPMT1, PTPN1, PTPN11, PTPN12, PTPN18, PTPN21, PTPN23, PTPN4, PTPRG,
PTPRK, PTPRN, PTPRS, PTTG1, PTTG1IP, PUF60, PUM1, PUM2, PUM3, PURA, PURB, PURG, PUS1, PUS10, PUS7L, PUSL1, PVR, PWP1, PWWP2A, PWWP2B, PXK, PXMP2, PXN, PXT1, PXYLP1,
PYCR1, PYCR2, PYCR3, PYGB, PYGL, PYGO2, PYM1, PYROXD1, QDPR, QKI, QPCTL, QRSL1, QSER1, QSOX1, QTGAL, QTMAN, QTRT1, R3HCC1, R3HDM1, R3HDM2, RAB10, RAB11A, RAB11B, RAB11FIP1, RAB11FIP3,
RAB11FIP5, RAB13, RAB14, RAB15, RAB17, RAB18, RAB1A, RAB1B, RAB23, RAB27A, RAB2A, RAB2B, RAB32, RAB33B, RAB35, RAB38, RAB3D, RAB3GAP2, RAB3IL1, RAB3IP, RAB40B, RAB40C, RAB43, RAB4B, RAB5A,
RAB5B, RAB5C, RAB5IF, RAB7A, RAB9A, RABEP1, RABGAP1L, RABGEF1, RABGGTB, RABIF, RABL2B, RABL3, RABL6, RAC1, RACK1, RAD1, RAD17, RAD21, RAD21L1, RAD23A, RAD23B, RAD50, RAD51, RAD51AP1, RAD51D,
RAD52, RAD54B, RAD54L, RAD9A, RAE1, RAF1, RAG1, RAI1, RAI14, RALA, RALB, RALBP1, RALGAPA1, RALGAPB, RALGDS, RALGPS2, RALY, RAN, RANBP1, RANBP2, RANBP3, RANBP6, RANBP9, RANGAP1, RAP1A,
RAP1B, RAP2A, RAP2B, RAP2C, RAPGEF1, RAPGEF2, RAPGEF5, RAPGEF6, RARA, RARS1, RARS2, RASA1, RASA2, RASD1, RASGRF1, RASL10B, RASL11A, RASSF1, RASSF3, RASSF4, RASSF5, RASSF7, RAVER1, RB1, RBBP4,
RBBP5, RBBP6, RBBP8, RBBP9, RBCK1, RBFA, RBFOX2, RBIS, RBKS, RBL2, RBM10, RBM12, RBM12B, RBM14, RBM15B, RBM17, RBM18, RBM22, RBM23, RBM25, RBM26, RBM28, RBM34, RBM38, RBM39,
RBM4, RBM42, RBM43, RBM45, RBM48, RBM4B, RBM5, RBM6, RBM7, RBMS1, RBMX, RBMXL1, RBPJ, RBPMS, RBSN, RBX1, RCAN1, RCAN3, RCBTB1, RCBTB2, RCC1, RCC1L, RCC2, RCCD1, RCL1
